Relations of Homo sapiens KRTAP12-4 in curated interaction databases, through Pathway Commons

KRTAP12-4 interacts with AQP1 (IntAct/BioGRID) [PMID 32296183]; ARID5A (IntAct/BioGRID) [PMID 25416956]; ATXN1 (IntAct/BioGRID) [PMID 32296183]; ATXN2L (IntAct/BioGRID) [PMID 32296183]; CH25H (IntAct/BioGRID) [PMID 32296183]; CYSRT1 (IntAct/BioGRID) [PMID 32296183]; FBXO34 (IntAct/BioGRID) [PMID 32296183]; GPRIN2 (BioGRID) [PMID 32296183]; HMGB4 (IntAct/BioGRID) [PMID 25416956]; HOXA1 (IntAct/BioGRID) [PMID 25416956, 32296183]; IQUB (IntAct/BioGRID) [PMID 25416956, 32296183]; KRTAP11-1 (IntAct/BioGRID) [PMID 32296183]; KRTAP12-2 (IntAct/BioGRID) [PMID 32296183]; KRTAP19-2 (IntAct/BioGRID) [PMID 32296183]; KRTAP19-5 (IntAct/BioGRID) [PMID 32296183]; KRTAP19-6 (IntAct/BioGRID) [PMID 32296183]; KRTAP19-7 (IntAct/BioGRID) [PMID 32296183]; KRTAP2-3 (BioGRID) [PMID 32296183]; KRTAP2-4 (IntAct/BioGRID) [PMID 32296183]; KRTAP3-3 (IntAct/BioGRID) [PMID 32296183]; KRTAP6-2 (IntAct/BioGRID) [PMID 32296183]; KRTAP8-1 (IntAct/BioGRID) [PMID 32296183]; LASP1 (IntAct/BioGRID) [PMID 32296183]; LCE1A (IntAct/BioGRID) [PMID 32296183]; LCE1C (IntAct/BioGRID) [PMID 32296183].
KRTAP12-4 interacts with LCE1E (IntAct/BioGRID) [PMID 32296183]; LCE1F (IntAct/BioGRID) [PMID 32296183]; LCE2A (IntAct/BioGRID) [PMID 32296183]; LCE2C (IntAct/BioGRID) [PMID 32296183]; LCE3A (IntAct/BioGRID) [PMID 32296183]; LCE4A (IntAct/BioGRID) [PMID 32296183]; LCE5A (IntAct/BioGRID) [PMID 32296183]; MEOX2 (IntAct/BioGRID) [PMID 25416956, 32296183]; MGAT5B (BioGRID) [PMID 32296183]; NBPF19 (BioGRID) [PMID 32296183]; NOTCH2NLA (IntAct/BioGRID) [PMID 25416956, 32296183]; NOTCH2NLC (IntAct) [PMID 32296183]; NR4A3 (IntAct/BioGRID) [PMID 32296183]; OLIG2 (IntAct/BioGRID) [PMID 32296183]; OTX1 (IntAct/BioGRID) [PMID 25416956, 32296183]; PIH1D2 (IntAct/BioGRID) [PMID 25416956, 32296183]; POU4F2 (IntAct/BioGRID) [PMID 32296183]; RBPMS (IntAct/BioGRID) [PMID 32296183]; RERE (IntAct/BioGRID) [PMID 32296183]; SMCP (IntAct/BioGRID) [PMID 32296183]; SPMIP9 (IntAct/BioGRID) [PMID 32296183]; SSC4D (BioGRID) [PMID 32296183]; TEKT5 (IntAct/BioGRID) [PMID 32296183]; TRIP13 (IntAct/BioGRID) [PMID 32296183]; VENTX (IntAct/BioGRID) [PMID 25416956, 31515488].